Organism: Homo sapiens
Source: Harmonizome dataset Pathway Commons Protein-Protein Interactions
Set type: interacting protein
Association: protein-protein associations from low-throughput or high-throughput protein-protein interaction data
Measurement: association by data aggregation

Genes (151):
PSMD6, COMMD1, HSPA1L, NFKBIE, MCC, PSMB10, PPP6R1, MAPK8, DDX3X, CALM1, NFKB2, PSMD13, POLR1D, PSMA4, CXCL14, FBXW7, ELF1, PSMB5, ACTG1, PSMF1, PSME1, ANKHD1, CHUK, POLR2H, PRKN,
PSMB4, RPL30, COPB2, FBXW11, PSMD1, RELB, IKBKG, ANKRD28, HSPA6, MTPN, HSPA8, PPP4C, PSMA2, SOCS3, FOXP3, POLR1A, PSMB8, TBK1, AR, KPNA2, HSPA9, PSMC4, ADRB2, CREBBP, NOTCH1,
PSME4, PSMC1, PSMA3, PSMD2, RASAL2, NFKB1, PAPOLA, USP9X, HDAC1, PSME2, AAAS, SPAG9, PSMD8, POLR1E, SIN3A, TAF1, POLR1B, HSPA5, RPL6, PSMA5, SEC16A, TUBB4A, PPP6C, PSMD12, NDE1,
MTIF2, IKBKE, PSMC6, IKBKB, IQGAP2, SRF, PDCD2, PSMB9, PPP6R2, NFKBIB, TNIP1, TNIP2, KPNA3, CDK2, POLR2L, PSMA6, WDR37, PSME3, DGCR6, FHIT, PSMD10, EP300, CLTC, CCNE1, TSPOAP1,
NKRF, POLR1G, PSMB3, TDO2, PSMD7, SKP1, PSMD4, CLIC4, TMEM165, PSMB2, PSMA8, TBP, HSPA4, PSMC2, PSMD5, PSMD14, GTF2B, PSMD9, TUBB, RPS13, PSMA1, GTF2I, GLG1, ADSL, LRPPRC,
MAP3K14, PSMB7, PSMD11, MVP, DPF2, PSMA7, FKBP5, PSMB6, PSMC3, TUBA3C, SP1, PSMD3, NFKBIA, ARNT2, RELA, UACA, PSMC5, C1QBP, MAP3K8, HNRNPH1, BCL3, PSMB1, TMEM268, GAPDH, CUL1,
PRKAB2

Gene set: REL
v-rel avian reticuloendotheliosis viral oncogene homolog. This gene encodes a protein that belongs to the Rel homology domain/immunoglobulin-like fold, plexin, transcription factor (RHD/IPT) family. Members of this family regulate genes involved in apoptosis, inflammation, the immune response, and oncogenic processes. This proto-oncogene plays a role in the survival and proliferation of B lymphocytes. Mutation or amplification of this gene is associated with B-cell lymphomas, including Hodgkin's lymphoma. Single nucleotide polymorphisms in this gene are associated with susceptibility to ulcerative colitis and rheumatoid arthritis. Alternative splicing results in multiple transcript variants encoding different isoforms. [provided by RefSeq, Apr 2014] (NCBI Entrez Gene Database, 5966)
Link: http://www.ncbi.nlm.nih.gov/gene/5966
